Organism: Macaca mulatta
Source: Gene Ontology annotations
Aspect: molecular function
Evidence codes: IEA electronic annotation

Genes annotated directly (3):
- OSBPL5 (oxysterol binding protein like 5): enables, IEA
- OSBPL8 (oxysterol binding protein like 8): enables, IEA
- PRELID3B (PRELI domain containing 3B): enables, IEA

Further genes annotated to more specific terms (3):
- OSBPL10 (oxysterol binding protein like 10)
- OSBPL11 (oxysterol binding protein like 11)
- OSBPL9 (oxysterol binding protein like 9)

GO term: phosphatidylserine transfer activity
Removes phosphatidylserine from the outer leaflet of a donor membrane, transports it through the aqueous phase while protected in a hydrophobic pocket, and brings it to the outer leaflet of an acceptor membrane.
Identifier: GO:0140343
Parent terms: is a phospholipid transfer activity
Child terms with annotated genes: phosphatidylserine-phosphatidylinositol-4-phosphate exchange activity (5)
